# phospholipid transporter activity (GO:0005548)

Organism: Caenorhabditis elegans
Source: WormEnrichr library GO Molecular Function AutoRIF
Set type: genes linked to the term through PubMed papers that mention both

Genes (24):
gon-4, gtl-1, dnpp-1, acs-22, cup-4, gem-4, rab-5, chat-1, daf-2, scrm-1, wah-1, age-1, ced-7, T16G12.1, rme-1, pssy-1, daf-16, tat-1, ttr-52, ced-1, acs-20, rab-10, gon-2, slcr-46.3
